Organism: Homo sapiens
Source: Enrichr library DepMap WG CRISPR Screens Sanger CellLines 2019
Set type: genes whose CRISPR knockout reduces the fitness of a cancer cell line
Resource: https://depmap.org/

Genes (319):
APEX2, RBBP7, MAD1L1, BMI1, IMPDH2, COG6, PNISR, CDK12, NOMO1, UNC50, NOP2, LIAS, WDR48, NOTCH2NLA, IPO9, ACTR8, MTPAP, POTEF, SEL1L, ACTB, FTH1, CCAR1, MOB4, RFPL4AL1, DNLZ,
TAFAZZIN, PRB1, POLR3D, NOL11, GMNN, PPCS, GSTA1, CLASRP, NSMCE4A, METTL5, RBM48, GTF3C4, NELFE, ADH5, EPOP, PAF1, DEFB103B, CASTOR3P, CNOT1, BUD13, HNRNPM, VHL, RPN1, IPO7, MAP1LC3B,
KRTAP5-3, TARS2, OSBP, SUCLA2, CHD4, PTK2, MRPS18A, ZNF141, CTBP2, SAR1A, CFLAR, THAP11, GTF3C5, UBE2G2, FAAP24, PDE4DIP, DNMT1, FMC1-LUC7L2, GTF3C3, AHCYL1, IST1, AMY1B, ISCA2, DNAJC9, CXCL2,
PGAM1, VPS53, POC1A, FKBP8, GLRX5, CAMLG, PKN2, SRSF6, PSMG2, TRIM49, MON2, ILK, COG8, EIF4G2, ATP5F1C, SEC16A, SRP14, ATP5PB, TOMM20, PCM1, COG7, WDR55, TRAIP, SDHB, RIC1,
NDUFA13, MRPL41, SLC16A1, CENATAC, MLX, MORF4L1, AVPR1A, PRAMEF22, FANCD2, FAM86C1P, RPL36AL, OIP5, MCPH1, POLR2M, GPX4, LCMT1, SPIN2A, MYH9, REV3L, COG5, BRCA2, NDOR1, NSMCE3, FANCE, NDUFAB1,
XRCC3, MMGT1, ATF4, RAB7A, GAPDH, LIG1, FZR1, COG1, PSTK, DDX28, FDXR, RAVER2, PAXBP1, AARS2, SFSWAP, RBM7, COQ4, TMEM41B, PRKRIP1, PSMC5, IPPK, MRPL49, ISCA1, LUC7L2, YY1,
ISY1-RAB43, HAPSTR1, ARHGAP11A, KANSL1, CSTF1, COX4I1, PPIL1, ENO1, YAP1, CFAP20, LRP8, ANLN, UBA3, SOD2, VCX2, GNB1L, DNAJC11, ELOF1, BTBD7, UTP23, FANCM, SRP72, MATR3, UROD, NFU1,
DROSHA, USP8, DLST, FERMT2, PRDM10, HSPD1, DLD, DHX35, CNOT2, RALBP1, MRPL47, DDIT3, DNM1L, COG2, CCNB1, FANCI, MRPL35, BCAR3, AP3M1, QRSL1, CCDC12, SART1, DSCC1, SCYL1, GTF2IRD2B,
ARID2, PNMA6A, LILRA1, SUPT4H1, COG3, MRPL38, SLC4A7, FDX1, BAP1, SEPSECS, H2AC4, PRRC2A, LCE2B, AK4, GFER, MTIF2, OGDH, BMPR1B, VPS35, HSCB, NUMA1, ASCC3, ARFRP1, XRN1, TUFM,
PITRM1, CIP2A, POLQ, DCTN4, PIK3C3, TMEM258, RNF40, TRIM37, FXN, USP1, NXT1, SURF4, CRIPTO, MED26, SEPHS2, PDCL2, HUS1, TELO2, COA5, MRPL57, MICB, TPTE, ACIN1, HPCAL1, BDP1,
RAD18, MARS2, INTS12, VMA22, GET4, FUBP1, GET3, CTDNEP1, PIK3R4, NUDCD3, SPTSSA, VPS37A, KRTAP4-8, ARPC1A, WBP1, GPHRA, HPRT1, MTG2, DHPS, LRRC37A3, BSG, UBE2N, DHRSX, PYURF, LMO4,
TFAM, ITGAV, SLC38A2, SDHD, SYVN1, SMG7, RAD51B, TFDP1, MRPS33, GOLGA8M, ASF1A, MYBL1, GOLT1B, DDX11, TM9SF3, PFN1, E2F1, PDCL, PGK1, ZRANB2, PRAC1, MRPL43, ATP5PD, CCNL1, BRD2,
PRDX1, CDS2, CAB39, TSEN2, HUWE1, COQ10B, TBL1XR1, ING3, RPS19BP1, HIGD2A, FAR2, TAF1D, ZMAT5, FANCL, PARL, FECH, BLM, ADAM21, COX7C

Gene list: JHOS-4
